# 15256440-tableS1

Organism: Homo sapiens
Source: Harmonizome dataset GeneSigDB Published Gene Signatures
Set type: PubMedID
Association: gene-PubMedID associations by PubMedID of publication reporting gene signature
Measurement: association by data aggregation

Genes (84):
- PDPN (podoplanin)
- DNAAF4 (dynein axonemal assembly factor 4)
- TMF1 (TATA element modulatory factor 1)
- PIM2 (Pim-2 proto-oncogene, serine/threonine kinase)
- MYO5A (myosin VA)
- CFI (complement factor I)
- WDHD1 (WD repeat and HMG-box DNA binding protein 1)
- MYBL2 (MYB proto-oncogene like 2)
- UGCG (UDP-glucose ceramide glucosyltransferase)
- LIN28A (lin-28 RNA binding posttranscriptional regulator A)
- TEAD4 (TEA domain transcription factor 4)
- SLC7A3 (solute carrier family 7 member 3)
- CCDC60 (coiled-coil domain containing 60)
- NANOG (Nanog homeobox)
- SNX10 (sorting nexin 10)
- SLC66A3 (solute carrier family 66 member 3)
- ETV5 (ETS variant transcription factor 5)
- KIT (KIT proto-oncogene, receptor tyrosine kinase)
- ANXA3 (annexin A3)
- RESF1 (retroelement silencing factor 1)
- CHST2 (carbohydrate sulfotransferase 2)
- POU5F1 (POU class 5 homeobox 1)
- PLBD1 (phospholipase B domain containing 1)
- L1TD1 (LINE1 type transposase domain containing 1)
- SLC38A1 (solute carrier family 38 member 1)
- ALPL (alkaline phosphatase, biomineralization associated)
- EFEMP1 (EGF-like fibulin extracellular matrix protein 1)
- COL22A1 (collagen type XXII alpha 1 chain)
- UPP1 (uridine phosphorylase 1)
- SLC43A1 (solute carrier family 43 member 1)
- CPEB1 (cytoplasmic polyadenylation element binding protein 1)
- PUDP (pseudouridine 5'-phosphatase)
- SLC25A16 (solute carrier family 25 member 16)
- KHDC3L (KH domain containing 3 like, subcortical maternal complex member)
- LRP4 (LDL receptor related protein 4)
- TFCP2L1 (transcription factor CP2 like 1)
- TCL1B (TCL1 family AKT coactivator B)
- RAP1GAP2 (RAP1 GTPase activating protein 2)
- DOCK11 (dedicator of cytokinesis 11)
- SLC35A2 (solute carrier family 35 member A2)
- PHLDA3 (pleckstrin homology like domain family A member 3)
- TRNP1 (TMF1 regulated nuclear protein 1)
- ACSM1 (acyl-CoA synthetase medium chain family member 1)
- MYCL (MYCL proto-oncogene, bHLH transcription factor)
- SOX17 (SRY-box transcription factor 17)
- TIMELESS (timeless circadian regulator)
- ELOVL6 (ELOVL fatty acid elongase 6)
- TFAP2C (transcription factor AP-2 gamma)
- ETV4 (ETS variant transcription factor 4)
- KLRG2 (killer cell lectin like receptor G2)
- RAB15 (RAB15, member RAS oncogene family)
- NDFIP2 (Nedd4 family interacting protein 2)
- GLDC (glycine decarboxylase)
- PIF1 (PIF1 5'-to-3' DNA helicase)
- ESRP1 (epithelial splicing regulatory protein 1)
- CDH1 (cadherin 1)
- ST6GAL1 (ST6 beta-galactoside alpha-2,6-sialyltransferase 1)
- TCL1A (TCL1 family AKT coactivator A)
- ELP2 (elongator acetyltransferase complex subunit 2)
- DSP (desmoplakin)
- ITM2C (integral membrane protein 2C)
- E2F1 (E2F transcription factor 1)
- UNG (uracil DNA glycosylase)
- TENT5B (terminal nucleotidyltransferase 5B)
- RNF125 (ring finger protein 125)
- MNX1 (motor neuron and pancreas homeobox 1)
- SCGB3A2 (secretoglobin family 3A member 2)
- LYPD6B (LY6/PLAUR domain containing 6B)
- SOX4 (SRY-box transcription factor 4)
- TMEM51 (transmembrane protein 51)
- MYCN (MYCN proto-oncogene, bHLH transcription factor)
- MPHOSPH6 (M-phase phosphoprotein 6)
- XBP1 (X-box binding protein 1)
- NFE2L3 (NFE2 like bZIP transcription factor 3)
- DDIT4L (DNA damage inducible transcript 4 like)
- DYSF (dysferlin)
- PRDM1 (PR/SET domain 1)
- DPPA5 (developmental pluripotency associated 5)
- PROCR (protein C receptor)
- NANOS3 (nanos C2HC-type zinc finger 3)
- NSMAF (neutral sphingomyelinase activation associated factor)
- SALL4 (spalt like transcription factor 4)
- OSBPL3 (oxysterol binding protein like 3)
- SEMA3A (semaphorin 3A)

Study: PMID:15256440
Link: http://genesigdb.org/genesigdb/signaturedetail.jsp?signatureId=15256440-tableS1
